microRNA set: GO0046135 pyrimidine nucleoside catabolic process
Species: Homo sapiens
Database: miEAA, miRWalk GO mature

microRNAs (13):
hsa-let-7a-5p hsa-miR-1-3p hsa-miR-122-5p hsa-miR-124-3p hsa-miR-155-5p hsa-miR-16-5p hsa-miR-192-5p hsa-miR-215-5p hsa-miR-30a-5p hsa-miR-320a-3p hsa-miR-335-5p hsa-miR-34a-5p hsa-miR-92a-3p
